somatic transgene silencing variant
Caenorhabditis elegans, WormBase phenotype annotations

Animals exhibit variations in the homology-dependent transcriptional level silencing of the expression of exogenous DNA that has been introduced into the organism, in the soma, compared to control.

Identifier: WBPhenotype:0001595
Parent terms: is a transgene silencing variant

Genes whose perturbation gives this phenotype (103):
- rpl-23A.2 (Large ribosomal subunit protein uL23B): (RNAi) WBPaper00026593
- mrpl-24 (Large ribosomal subunit protein uL24m): (RNAi) WBPaper00026593
- cth-2 (Putative cystathionine gamma-lyase 2): (RNAi) WBPaper00026593
- lin-35 (Retinoblastoma-like protein homolog lin-35): (allele) WBPaper00027135
- ncbp-2 (Nuclear cap-binding protein subunit 2): (RNAi) WBPaper00026593
- eif-2Bgamma (Translation initiation factor eIF2B subunit gamma): (RNAi) WBPaper00026593
- paa-1 (putative serine/threonine-protein phosphatase PP2A regulatory subunit): (RNAi) WBPaper00026593
- cfim-1 (Cleavage and polyadenylation specificity factor subunit 5): (RNAi) WBPaper00026593
- znf-622 (C2H2-type domain-containing protein): (RNAi) WBPaper00026593
- uri-1 (Unconventional prefoldin RPB5 interactor): (RNAi) WBPaper00026593
- sago-1 (Piwi-like protein): (RNAi) WBPaper00026593
- npp-9 (Nuclear Pore complex Protein): (RNAi) WBPaper00026593
- kle-2 (Condensin-2 complex subunit kle-2): (RNAi) WBPaper00026593
- rrf-1 (RNA-directed RNA polymerase): (allele) WBPaper00025011
- dcr-1 (Death-promoting deoxyribonuclease): (RNAi) WBPaper00026593; (RNAi) WBPaper00027634; (RNAi) WBPaper00025011
- mdt-18 (Mediator of RNA polymerase II transcription subunit 18): (RNAi) WBPaper00026593
- cpsf-2 (putative cleavage and polyadenylation specificity factor subunit 2): (RNAi) WBPaper00026593
- rha-2 (Putative ATP-dependent RNA helicase rha-2): (RNAi) WBPaper00026593
- isw-1 (Chromatin-remodeling complex ATPase chain isw-1): (RNAi) WBPaper00027634; (RNAi) WBPaper00027681
- F26E4.4 (DNA-directed RNA polymerase III subunit RPC4): (RNAi) WBPaper00026593
- mut-7 (Exonuclease mut-7): (RNAi) WBPaper00026593
- ZK1127.5 (putative RNA 3'-terminal phosphate cyclase-like protein): (RNAi) WBPaper00026593
- rde-1 (Piwi domain-containing protein): (allele) WBPaper00025011; (RNAi) WBPaper00026593
- smg-2 (Regulator of nonsense transcripts 1): (RNAi) WBPaper00026593
- rnp-2 (RRM domain-containing protein): (RNAi) WBPaper00026593
- sams-3 (putative S-adenosylmethionine synthase 3): (RNAi) WBPaper00027634
- fubl-1 (K Homology domain-containing protein): (RNAi) WBPaper00026593
- hda-3 (Histone deacetylase): (RNAi) WBPaper00026593
- prp-21 (uncharacterized protein): (RNAi) WBPaper00026593
- rba-1 (putative histone-binding protein rba-1): (RNAi) WBPaper00026593
- E02H1.1 (putative dimethyladenosine transferase): (RNAi) WBPaper00026593
- T25G3.3 (60S ribosomal export protein NMD3): (RNAi) WBPaper00026593
- ran-3 (Regulator of chromosome condensation): (RNAi) WBPaper00026593
- ZK1127.4 (Protein BCCIP homolog): (RNAi) WBPaper00026593
- npp-1 (Nucleoporin Nup54 alpha-helical domain-containing protein): (RNAi) WBPaper00026593
- eri-5 (Protein kinase domain-containing protein;Tudor domain-containing protein): (allele) WBPaper00027057
- mtk-1 (Protein kinase domain-containing protein): (RNAi) WBPaper00026593
- mut-16 (MUTator): (RNAi) WBPaper00026593
- ekl-1 (Tudor domain-containing protein): (RNAi) WBPaper00026593
- tcer-1 (Transcription elongation regulator 1;WW domain-containing protein): (RNAi) WBPaper00026593
- gfl-1 (YEATS domain-containing protein): (RNAi) WBPaper00026593
- ints-1 (Integrator complex subunit 1 RPB2-binding domain-containing protein): (RNAi) WBPaper00026593
- D2096.14 (ncRNA): (RNAi) WBPaper00026593
- cdl-1 (Histone RNA hairpin-binding protein): (RNAi) WBPaper00026593
- ints-4 (Integrator complex subunit 4/Protein SIEL C-terminal Ig-like domain-containing protein): (RNAi) WBPaper00026593
- lin-5 (Spindle apparatus protein lin-5): (RNAi) WBPaper00026593
- ZK1127.3 (EAF7 family protein): (RNAi) WBPaper00026593
- mut-15 (MUTator): (RNAi) WBPaper00026593
- zipt-11 (Zinc transporter ZIP11): (RNAi) WBPaper00026593
- vha-11 (V-type proton ATPase subunit C): (RNAi) WBPaper00026593
- npp-16 (Nuclear pore complex protein npp-16): (RNAi) WBPaper00026593
- nap-1 (Nucleosome assembly protein 1-like 1): (RNAi) WBPaper00026593
- pop-1 (Protein pop-1): (RNAi) WBPaper00026593
- T19B4.5 (uncharacterized protein): (RNAi) WBPaper00026593
- tgs-1 (Trimethylguanosine synthase): (RNAi) WBPaper00026593
- hrpu-2 (RRM domain-containing protein): (RNAi) WBPaper00026593
- marc-2 (RING-CH-type domain-containing protein): (RNAi) WBPaper00026593
- Y61A9LA.10 (Bms1-type G domain-containing protein): (RNAi) WBPaper00026593
- xpo-2 (Exportin-2;Exportin-2 C-terminal domain-containing protein): (RNAi) WBPaper00026593
- zfp-3 (C3H1-type domain-containing protein): (RNAi) WBPaper00026593
- prp-17 (Pre-mRNA-processing factor 17): (RNAi) WBPaper00026593
- haf-4 (ABC-type antigen peptide transporter): (RNAi) WBPaper00026593
- mrg-1 (Mortality factor related protein 1): (RNAi) WBPaper00027634
- mes-4 (Histone-lysine N-methyltransferase mes-4): (RNAi) WBPaper00026593; (RNAi) WBPaper00027634
- set-16 (PHD-type domain-containing protein): (RNAi) WBPaper00026593
- skr-1 (Skp1-related protein): (RNAi) WBPaper00026593
- ruvb-2 (RuvB-like 2): (RNAi) WBPaper00026593
- T23D8.3 (Protein LTV1 homolog): (RNAi) WBPaper00026593
- rde-4 (DRBM domain-containing protein): (allele) WBPaper00025011; (RNAi) WBPaper00026593
- imb-2 (Importin N-terminal domain-containing protein): (RNAi) WBPaper00026593
- alg-1 (Protein argonaute-1): (RNAi) WBPaper00025011
- rsp-7 (putative splicing factor, arginine/serine-rich 7): (RNAi) WBPaper00026593
- zfp-1 (Zinc finger protein zfp-1): (RNAi) WBPaper00026593; (RNAi) WBPaper00027634
- eri-3 (Reverse transcriptase domain-containing protein): (allele) WBPaper00027057
- sin-3 (Paired amphipathic helix protein sin-3): (RNAi) WBPaper00026593
- pqn-70 (Prion-like-(Q/N-rich)-domain-bearing protein): (RNAi) WBPaper00026593
- vsra-1 (Piwi domain-containing protein): (RNAi) WBPaper00026593
- T24B8.7 (UBA domain-containing protein): (RNAi) WBPaper00026593
- tceb-3 (Transcription elongation factor B polypeptide 3): (RNAi) WBPaper00026593
- let-630 (Small ribosomal subunit protein mS39): (RNAi) WBPaper00026593
- M03C11.3 (PH domain-containing protein): (RNAi) WBPaper00026593
- ncl-1 (B box-type domain-containing protein;B-box type zinc finger protein ncl-1;RING-type E3 ubiquitin transferase): (RNAi) WBPaper00026593
- mfap-1 (Microfibrillar-associated protein 1): (RNAi) WBPaper00026593
- W06E11.1 (RNB domain-containing protein): (RNAi) WBPaper00026593
- snr-7 (putative small nuclear ribonucleoprotein G): (RNAi) WBPaper00026593
- sek-3 (mitogen-activated protein kinase kinase): (RNAi) WBPaper00026593
- mog-7 (GCF C-terminal domain-containing protein): (RNAi) WBPaper00026593
- cin-4 (DNA topoisomerase-like protein cin-4): (RNAi) WBPaper00026593
- drh-1 (Helicase ATP-binding domain-containing protein;RNA helicase): (RNAi) WBPaper00026593
- cpf-2 (RRM domain-containing protein): (RNAi) WBPaper00026593
- ddx-15 (Pre-mRNA-splicing factor ATP-dependent RNA helicase ddx-15;RNA helicase): (RNAi) WBPaper00026593
- lin-15B (Protein lin-15B): (allele) WBPaper00027135
- kin-10 (Casein kinase II subunit beta): (RNAi) WBPaper00026593
- smut-1 (Synthetic MUTator): (RNAi) WBPaper00026593
- dpy-20 (Protein dumpy-20): (RNAi) WBPaper00026593
- ruvb-1 (RuvB-like 1): (RNAi) WBPaper00026593
- idha-1 (putative isocitrate dehydrogenase): (RNAi) WBPaper00026593
- rsd-2 (AF-9 ANC1 homology domain-containing protein;RSD-2 domain-containing protein): (RNAi) WBPaper00026593
- ima-3 (Importin subunit alpha-3): (RNAi) WBPaper00026593
- hpl-2 (Chromobox protein homolog hpl-2): (RNAi) WBPaper00025011
- spd-5 (Spindle-defective protein 5): (RNAi) WBPaper00026593
- slc-25A42 (Mitochondrial coenzyme A transporter SLC25A42): (RNAi) WBPaper00026593
- aco-2 (putative aconitate hydratase, mitochondrial): (RNAi) WBPaper00026593
